Organism: Homo sapiens
Source: miEAA, miRPathDB Reactome mature

microRNAs (12):
- hsa-miR-125a-5p
- hsa-miR-126-3p
- hsa-miR-143-3p
- hsa-miR-184
- hsa-miR-205-5p
- hsa-miR-206
- hsa-miR-3138
- hsa-miR-365a-3p
- hsa-miR-3977
- hsa-miR-584-5p
- hsa-miR-6505-5p
- hsa-miR-708-5p

microRNA set: CTLA4 inhibitory signaling
